Set: JNK2
Species: Homo sapiens
Database: Harmonizome dataset Kinase Library Serine Threonine Kinome Atlas
Description: mitogen-activated protein kinase 9. The protein encoded by this gene is a member of the MAP kinase family. MAP kinases act as an integration point for multiple biochemical signals, and are involved in a wide variety of cellular processes such as proliferation, differentiation, transcription regulation and development. This kinase targets specific transcription factors, and thus mediates immediate-early gene expression in response to various cell stimuli. It is most closely related to MAPK8, both of which are involved in UV radiation induced apoptosis, thought to be related to the cytochrome c-mediated cell death pathway. This gene and MAPK8 are also known as c-Jun N-terminal kinases. This kinase blocks the ubiquitination of tumor suppressor p53, and thus it increases the stability of p53 in nonstressed cells. Studies of this gene's mouse counterpart suggest a key role in T-cell differentiation. Several alternatively spliced transcript variants encoding distinct isoforms have been reported. [provided by RefSeq, Sep 2008] (NCBI Entrez Gene Database, 5601)
Set type: kinase
Association: substrate-kinase associations from high-thorughput phosphoproteomics data
Measurement: protein phosphorylation by PSPA

Genes (100):
MARCKSL1, RBM17, COL4A2, GJA1, FOXL2, HABP4, ERBB2, KLF16, ZZZ3, MLLT6, VIRMA, FBRSL1, KMT2D, AKAP13, EP300, PPP4R3A, EML3, KMT2C, LIN37, NCOR2, ZBTB40, PPP1R10, NCF1, CHAMP1, MAZ,
COL1A1, PACSIN3, NOXA1, PIM2, DMAC1, FOXC1, SHROOM3, ADRB1, ZMYM3, KLHDC7B, DUSP8, TRIP10, BBX, SH2B3, SH3PXD2B, POLR2A, POLR2B, CTU1, HCN2, MEX3A, YJU2, DTX1, CENPB, NAV1, YAP1,
MAP1A, MYBBP1A, SRCAP, MAP3K11, TRERF1, SRRM2, ARHGAP25, FLVCR1, MAGEA11, HSF4, PRUNE1, CDHR5, ZFPM1, MPND, YBX2, AFF4, NUMBL, CHST14, MAP2, TSLIG2, PHLPP1, PHF2, POLR3D, FOXJ2, TRIM28,
ZNF385A, RASIP1, NPDC1, MAP2K1, WIZ, PIKFYVE, IL2RB, CDK13, GPRIN1, HYCC2, ASPSCR1, CENPV, SSH3, NUMA1, DAZAP1, ZNF318, COL12A1, EGLN1, SETD1B, SMTN, ZNF488, NR2F1, DEAF1, TP53, WRNIP1
